Neutrophil elastase (NE)
Therapeutic Target Database, clinical trial target

Gene: ELANE
Synonyms: PMN elastase; Medullasin; Human leukocyte elastase; HLE; Elastase-2; ELA2; Bone marrow serine protease
Class: Peptidase
EC number: EC 3.4.21.37
Function: Inhibits C5a-dependent neutrophil enzyme release and chemotaxis. Modifies the functions of natural killer cells, monocytes and granulocytes.

Drugs by highest clinical status
Phase 4: Sivelestat sodium hydrate (inhibitor)
Phase 3: Sivelestat (inhibitor); Epigallocatechin gallate (inhibitor)
Phase 2: AZD9668 (inhibitor); L-694,458 (inhibitor); BAY 85-8501 (modulator); DX-890 (inhibitor); Tiprelestat (modulator)
Phase 1: POL-6014 (inhibitor); AZD-9819 (inhibitor); BI 1323495
Patented: Peptide analog 67 (inhibitor); 4-pyridone derivative 2 (inhibitor); 2-pyrazinone derivative 1 (inhibitor); Uracil derivative 1 (inhibitor); Pyrimidine derivative 34 (inhibitor); 2-pyrazinone derivative 2 (inhibitor); Tetra-hydro-triazolopyrimidine derivative 2 (inhibitor); Peptide analog 64 (inhibitor); 4-pyridone derivative 1 (inhibitor); Pyrimidinone derivative 4 (inhibitor); Peptide analog 65 (inhibitor); 2-pyrazinone derivative 5 (inhibitor); 2-pyrazinone derivative 7 (inhibitor); Tetra-hydro-pyrrolopyrimidinedione derivative 1 (inhibitor); Peptide analog 66 (inhibitor); 2-pyrazinone derivative 6 (inhibitor); Peptide analog 68 (inhibitor); Dihydropyrimidinone derivative 2 (inhibitor); 2-pyrazinone derivative 3 (inhibitor); 2-pyrazinone derivative 4 (inhibitor); Peptide analog 63 (inhibitor); Hypersulfated disaccharide compound 1 (inhibitor); Peptide analog 69 (inhibitor); Dihydropyrimidinone derivative 1 (inhibitor); Peptide analog 59 (inhibitor); Peptide analog 61 (inhibitor); Peptide analog 55 (inhibitor); Peptide analog 60 (inhibitor); Peptide analog 70 (inhibitor); Peptide analog 56 (inhibitor); Peptide analog 57 (inhibitor); Peptide analog 58 (inhibitor); Peptide analog 62 (inhibitor)
Discontinued in Phase 3: MR-889 (inhibitor)
Discontinued in Phase 2: ZD-8321 (inhibitor); FK-706 (inhibitor); CE-1037 (inhibitor); Dermolastin (inhibitor)
Discontinued in Phase 1: AE-3763 (inhibitor); GW-311616 (inhibitor); ZD-0892 (inhibitor); AZD-6553 (inhibitor); FR167653 (inhibitor)
Terminated: FR-901277 (inhibitor); SR-26831 (modulator); FR-901451 (inhibitor); Mdl 101,146 (inhibitor)
Investigative: DD7; 6-Heptyl-4-hydroxy-3-octanoyl-pyran-2-one (inhibitor); ED45; ICI 200,880 (inhibitor); (4-bromo-1H-pyrazol-1-yl)(o-tolyl)methanone (inhibitor); Cbz-Val-Pro-Val-(2-benzoxazole) (inhibitor); L-658,758 (inhibitor); 1-benzyl-3,3-diethylazetidine-2,4-dione (inhibitor); Ac-Ala-Pro-Val-(2-benzoxazole) (inhibitor); 3-Ethyl-3-isobutyl-1-phenylazetidine-2,4-dione (inhibitor); E-6-O-p-methoxycinnamoyl scandoside methyl ester (inhibitor); TEI-8362 (inhibitor); 3-Benzyl-3-methyl-1-phenylazetidine-2,4-dione (inhibitor); (1H-pyrazol-1-yl)(o-tolyl)methanone (inhibitor); 1-benzyl-3,3-dimethylazetidine-2,4-dione (inhibitor); (4-bromo-1H-pyrazol-1-yl)(m-tolyl)methanone (inhibitor); 3,3-Diethyl-1-(pyridin-3-yl)azetidine-2,4-dione (inhibitor); 3-Benzyl-3-ethyl-1-phenylazetidine-2,4-dione (inhibitor); ICI 200,355 (inhibitor); AX-9657 (inhibitor); 2-methylbut-3-yn-2-yl 4-methoxybenzoate (inhibitor); 3,4-dichloroisocoumarin (inhibitor); ED1; 3,3-diethyl-1-phenylazetidine-2,4-dione (inhibitor); (4-chloro-1H-pyrazol-1-yl)(o-tolyl)methanone (inhibitor); Bornyl (3,4,5-trihydroxy)-cinnamate (inhibitor); ADC-7828 (inhibitor); WIN-63395 (inhibitor); 3-butyl-3-ethyl-1-phenylazetidine-2,4-dione (inhibitor); 4-Hydroxy-3-nonanoyl-6-octyl-pyran-2-one (inhibitor); N,N-bis(cyanomethyl)-3,4-dimethoxybenzamide (inhibitor); 3-Decanoyl-4-hydroxy-6-nonyl-pyran-2-one (inhibitor); 3,3-Diethyl-1-o-tolylazetidine-2,4-dione (inhibitor); 4-methoxy-N'-(2-phenylacetyl)benzohydrazide (inhibitor); PMID24556381C10l (inhibitor); PMID24556381C10f (inhibitor); 1-(3,3-Dimethyl-2-oxo-butyl)-1H-indole-2,3-dione (inhibitor); (4-nitro-1H-pyrazol-1-yl)(o-tolyl)methanone (inhibitor); ZK-814048 (inhibitor); (4-nitro-1H-pyrazol-1-yl)(phenyl)methanone (inhibitor); (3-nitro-1H-pyrazol-1-yl)(phenyl)methanone (inhibitor); PMID22595175C4g (inhibitor); (4-bromo-1H-pyrazol-1-yl)(p-tolyl)methanone (inhibitor); (3-nitro-1H-pyrazol-1-yl)(p-tolyl)methanone (inhibitor); 1-benzoyl-N-phenyl-1H-pyrazole-3-carboxamide (inhibitor); (3,4-dichlorophenyl)(1H-pyrazol-1-yl)methanone (inhibitor); Fucose (inhibitor)
